Set: PMC3784533 F1
Species: Homo sapiens
Database: Enrichr library PFOCR Pathways 2023
Study: PMC3784533
Set type: genes read from a pathway figure of a published paper
Resource: https://pfocr.wikipathways.org/

Genes (18):
- CD81 (CD81 molecule)
- CLDN1 (claudin 1)
- CXCL10 (C-X-C motif chemokine ligand 10)
- IFNAR1 (interferon alpha and beta receptor subunit 1)
- IRF3 (interferon regulatory factor 3)
- IRF7 (interferon regulatory factor 7)
- IRF9 (interferon regulatory factor 9)
- JAK1 (Janus kinase 1)
- LDLR (low density lipoprotein receptor)
- MAVS (mitochondrial antiviral signaling protein)
- SOCS1 (suppressor of cytokine signaling 1)
- SOCS3 (suppressor of cytokine signaling 3)
- STAT1 (signal transducer and activator of transcription 1)
- STAT2 (signal transducer and activator of transcription 2)
- TBK1 (TANK binding kinase 1)
- TLR3 (toll like receptor 3)
- TRAF3 (TNF receptor associated factor 3)
- TYK2 (tyrosine kinase 2)
